SK-MEL-31
Homo sapiens, Harmonizome dataset COSMIC Cell Line Gene Mutation Profiles

disease: malignant melanoma (Cell Line Ontology, CLO_0009046)

Set type: cell line
Association: gene-cell line associations by mutation of gene in cell line
Measurement: gene mutation by data aggregation

Genes (571):
SRPRB, ADCY7, NBPF9, BACE2, ADAM22, TRIM58, SLC22A20P, DNAH6, MTUS2, CLIP2, TP53BP1, TET3, OBSCN, STIMATE, FAM110C, NR2F1, SATL1, ABCA13, MTMR3, ZNF880, KCNJ15, PIDD1, NLRP9, DEFB117, GIT1,
PLCD1, PCLO, SYN2, ACSL1, FAT2, NFKB1, MEP1A, OPLAH, CACNA1G, GPR161, MATN3, GPR142, GRM8, ADGRF5, MCM3AP, ARAP1, ADAM7, SCN2A, ABI3BP, CLCN2, ZXDB, CACNA1E, PLA2G4E, FCSK, USP26,
TLL1, MKKS, UGT3A1, SLC39A13, GKAP1, PITPNM1, NID2, IGF2BP1, RETNLB, SLC35D3, AGFG2, L3MBTL1, KRT73, ALS2CL, KRTAP10-2, PRDM8, CDH12, SULT1B1, SDK2, OSMR, NEDD9, TNFRSF9, SH3BP4, PCDHGA6, PAFAH1B1,
DMXL2, SPATA31D4, FKBP4, DTYMK, MEGF8, BLTP1, MYH13, OLFML2B, CST1, MAST2, CFAP100, ZKSCAN1, HS6ST1, BRF1, ITGB6, WNK2, TMEM63A, ITGB4, SETBP1, MINDY1, GPR52, PKP3, ASH2L, CRYZ, RND2,
TYRO3, ZNF354A, BMP5, RUFY3, PCMTD2, PCDH19, UGT1A9, CLXN, FCGBP, ANKRD30B, FLCN, CLECL1, PDE9A, MROH2B, MUC3B, BANP, MAP9, PRR14L, SEMG2, LRCH3, BRAF, RTN2, PPEF1, MAGI2, SNTB1,
GATAD2A, HACL1, MTMR1, PMS2, ADGRG5, SLC1A7, FRG1, PHF12, ZUP1, AGBL2, TIMD4, TNC, SACK1B, MICAL2, SETD1B, ADGRV1, ATP8A1, CCDC180, SZT2, ZNF597, CAPN15, DSC2, FCN3, VWA5A, H2BC13,
PCDHB6, DCDC1, MYO1G, ID3, OR1L8, MYH14, KIR3DL1, PDXK, KAT2B, CREB3L3, SPACA7, INTS14, IL36R, ABCF2, CDH5, KIF18B, TONSL, RGL3, OR5AS1, CDK14, ERP44, KANK2, ASB15, PKD1L2, FASN,
NOBOX, TRIM11, COL3A1, DCAF4L2, DCBLD1, MACF1, KRTAP8-1, CPA5, ADRA1B, CPA2, FILIP1, KLF11, BCLAF1, TAF1A, ASPRV1, TNXB, ELOVL6, NEB, DLEC1, PLEKHG5, PRDM1, OVGP1, SPATA19, TNIP2, TTC23,
HOPX, ENTPD4, INTS1, NHP2, NAPSB, DBNL, BAZ2B, HHLA1, EARS2, ACSS3, PCDHB8, ERBB4, SAGE1, TNS3, OR2A4, WWOX, TLR7, ATAD3C, WNK3, MUS81, TRAP1, OR10H4, SNCAIP, STX16, AOAH,
SORBS3, GALNT2, MAGEE1, PTPN4, XRCC4, OR8H2, EPHA2, PHOSPHO2, IFT88, JPH2, BCO2, XRN1, QPCTL, HTR2B, ZNF627, FUT6, NAMPTP1, IMMP2L, LRRK2, CEACAM4, MANEA, SLITRK3, DNAI3, CCDC158, CLTC,
UBR2, OR4M2, CEP350, CES5A, CBY1, DEFB116, KLHL8, MAGEB2, NAGA, NPBWR1, SPHKAP, GUCY2F, RGPD4, SLC6A5, IGSF1, ABHD12, REPS2, ANKRD18A, MED1, PLIN4, KATNB1, PLEKHF1, RP1, PPIL2, FASTKD1,
XKR9, USP40, SSTR3, PDE1C, NDUFA3, MUC5B, RTN4RL2, DOCK5, R3HDM1, SMOC2, AP1S2, MUC3A, RYR1, OR4K15, ADGRL3, MYO3A, H3-7, SLC35F3, ZNF445, GRAMD1B, MATCAP2, FMO1, EMILIN3, LIPE, ARFGEF3,
CTSD, ZNF571, USP10, AFF2, OR51Q1, OR2J2, MCPH1, ZNF397, NOTCH2NLA, PCDH18, HSDL1, METTL2B, CYP2A6, TLCD4, EFR3A, FBXL22, HLA-C, DST, CDH3, KIAA0232, TPI1, DNAAF3, GALNT6, EDAR, CEACAM16,
TTLL13, NASP, SNAP47, PPIH, QRICH2, KCNK5, ZNF618, ESF1, DYNC2I2, EFCAB8, MPHOSPH9, SYTL4, COL1A1, CMTM2, PHACTR3, WNT6, PLEKHA5, FCHO1, INSYN2B, OR52B4, LMNB2, SRP9, EPS8L1, CACNA1B, KCNH5,
ZBTB7C, SEPHS2, CCDC149, COL6A1, PLCL1, ADCY5, APBB3, ADAD1, HEXA, IGFN1, PDE4D, AKAP3, SPATA31D1, LGALS9B, SVIL, ADAM30, NPFFR2, ACSF3, MAP3K15, SLC26A9, RFX7, SSTR5, VN1R2, H2BW1, COL5A3,
RIMS1, SHC2, PRAMEF1, DEFB119, INSR, CLCA2, SERPINB9, CACNB4, ZFX, TG, NYAP2, MAP3K3, MAP2K2, TAS2R10, ANO8, DUXA, CHMP1A, DNMT3L, RHBDD2, KRT39, HECW2, LPA, ESX1, ZBTB38, IQUB,
ACHE, CARD8, LILRB2, FAM47C, AP4B1, AHNAK, DPYSL5, CDC42EP2, ABCC1, SRRM2, ZNF800, IQCN, CDH23, ABAT, OR51V1, FAT4, NWD1, CCDC90B, TMEM270, CDKL1, IQCH, ZNF33B, DENND3, ASTN1, OR10S1,
HUS1, BDP1, KIAA0408, NUAK1, SON, MRPS18A, RAD50, ADAMTS17, TTN, TEPSIN, ACSM2A, NAV1, IRF5, CDK1, KDM3A, ATP7A, CUL1, ESS2, IGSF10, CRPPA, RGS14, INCA1, SLC22A9, PMFBP1, KIF26A,
ZNF678, ACAP1, CLCA4, CCR5, MUC16, SETDB2, LRP1B, MUC4, CHKB, CIMIP2A, FBN1, CYP4F8, EPHB2, CCR3, SLC4A11, EIF2AK3, LCORL, INO80E, ALKBH2, LAMA2, FAM131B, RAP1GAP, VPS53, UTRN, DDX60,
CD300E, THBS2, SLC9A4, THOC5, PIR, NLRP4, CLCN1, DCHS2, ACVR2B, PLEK, PKD1L1, KIF4A, TTC7A, ADCYAP1, OR12D3, MAGEB18, KRTAP5-5, KDM6B, RSPH10B, CST6, SLC25A52, GPR12, BTNL3, TTLL2, TUT4,
NF1, NLRP5, ZNF550, TMEM145, LMO4, MYO18B, HMGB1, DOT1L, TENM4, NOL9, NELL1, CHRNA6, ADNP2, DAPK2, TSC22D2, KIAA1191, ABCB6, ZNF705G, HTRA3, ALDH1B1, SLCO3A1, LAMP3, TOPBP1, RANBP9, PDE6B,
CAPN2, FAM161A, CHODL, CYP2B6, G6PD, PLCH2, TRAF5, MAN2A1, CRB2, ATP1A3, IRAG1, SPARCL1, GLIS2, SPATA18, ITPR3, RFPL3, COL4A5, CCDC17, MYT1, CHD6, DNAH5, NYNRIN, GRAMD4, PPP1R9A, INPP5J,
TMEM106A, ZNF697, ZNF879, DNAH7, TEKT2, ADGRL1, GABBR2, RAE1, NLRP1, MYO7A, CDC27, MUC5AC, KHDRBS2, SPEM1, ST3GAL5, NAB1, FAM90A1, ANXA10, BFAR, TRAF2, SORL1
